Organism: Homo sapiens
Source: Enrichr library Rummagene transcription factors
Set type: gene sets mined from supplementary tables of open-access papers
Resource: https://rummagene.com/

Genes (137):
- MYO3A (myosin IIIA)
- PTPRB (protein tyrosine phosphatase receptor type B)
- DSN1 (DSN1 component of MIS12 kinetochore complex)
- ANKRD35 (ankyrin repeat domain 35)
- GADD45G (growth arrest and DNA damage inducible gamma)
- SLAMF8 (SLAM family member 8)
- DNAJC9 (DnaJ heat shock protein family (Hsp40) member C9)
- SPC25 (SPC25 component of NDC80 kinetochore complex)
- UPK1B (uroplakin 1B)
- NUP107 (nucleoporin 107)
- PSMB2 (proteasome 20S subunit beta 2)
- MRGPRF (MAS related GPR family member F)
- HENMT1 (HEN methyltransferase 1)
- C1QB (complement C1q B chain)
- CCDC150 (coiled-coil domain containing 150)
- IGFBP6 (insulin like growth factor binding protein 6)
- GZMB (granzyme B)
- CENPW (centromere protein W)
- INSYN1 (inhibitory synaptic factor 1)
- SLC16A9 (solute carrier family 16 member 9)
- CENPQ (centromere protein Q)
- CXCL9 (C-X-C motif chemokine ligand 9)
- POLE2 (DNA polymerase epsilon 2, accessory subunit)
- RBL1 (RB transcriptional corepressor like 1)
- LCE3D (late cornified envelope 3D)
- KLHL3 (kelch like family member 3)
- GZMH (granzyme H)
- RRM1 (ribonucleotide reductase catalytic subunit M1)
- LAMP3 (lysosome associated membrane protein 3)
- GGH (gamma-glutamyl hydrolase)
- SACK1D (scaffolding CK1 anchoring protein D)
- NEFH (neurofilament heavy chain)
- CDCA5 (cell division cycle associated 5)
- PARP9 (poly(ADP-ribose) polymerase family member 9)
- FANCE (FA complementation group E)
- LCE3C (late cornified envelope 3C)
- E2F2 (E2F transcription factor 2)
- ACTL6A (actin like 6A)
- MRPL47 (mitochondrial ribosomal protein L47)
- SLC15A1 (solute carrier family 15 member 1)
- TROAP (trophinin associated protein)
- LRP8 (LDL receptor related protein 8)
- FOXA1 (forkhead box A1)
- PHF19 (PHD finger protein 19)
- RDH12 (retinol dehydrogenase 12)
- CYTIP (cytohesin 1 interacting protein)
- NSD2 (nuclear receptor binding SET domain protein 2)
- KLHDC7B (kelch domain containing 7B)
- SPICE1 (spindle and centriole associated protein 1)
- LCE3A (late cornified envelope 3A)
- CENPU (centromere protein U)
- IRX2 (iroquois homeobox 2)
- LIN9 (lin-9 DREAM MuvB core complex component)
- BID (BH3 interacting domain death agonist)
- UBE2T (ubiquitin conjugating enzyme E2 T)
- PXDN (peroxidasin)
- TMPRSS11B (transmembrane serine protease 11B)
- NFE2L3 (NFE2 like bZIP transcription factor 3)
- MX2 (MX dynamin like GTPase 2)
- CXCL10 (C-X-C motif chemokine ligand 10)
- CALHM6 (calcium homeostasis modulator family member 6)
- ATP6V1C2 (ATPase H+ transporting V1 subunit C2)
- FILIP1L (filamin A interacting protein 1 like)
- MEI1 (meiotic double-stranded break formation protein 1)
- BLM (BLM RecQ like helicase)
- SLC34A2 (solute carrier family 34 member 2)
- MMP9 (matrix metallopeptidase 9)
- PSMB9 (proteasome 20S subunit beta 9)
- WDHD1 (WD repeat and HMG-box DNA binding protein 1)
- CEP152 (centrosomal protein 152)
- ANLN (anillin, actin binding protein)
- EML6 (EMAP like 6)
- POLQ (DNA polymerase theta)
- CDCA2 (cell division cycle associated 2)
- PIF1 (PIF1 5'-to-3' DNA helicase)
- SLC25A42 (solute carrier family 25 member 42)
- TLR2 (toll like receptor 2)
- LY6K (lymphocyte antigen 6 family member K)
- MSH2 (mutS homolog 2)
- CLU (clusterin)
- CFAP251 (cilia and flagella associated protein 251)
- GBP3 (guanylate binding protein 3)
- MGAT3 (beta-1,4-mannosyl-glycoprotein 4-beta-N-acetylglucosaminyltransferase)
- ISG20 (interferon stimulated exonuclease gene 20)
- PRKDC (protein kinase, DNA-activated, catalytic subunit)
- GNB4 (G protein subunit beta 4)
- TPRG1 (tumor protein p63 regulated 1)
- CD86 (CD86 molecule)
- ADAMDEC1 (ADAM like decysin 1)
- HMMR (hyaluronan mediated motility receptor)
- UCP2 (uncoupling protein 2)
- ZNF473 (zinc finger protein 473)
- CHAF1A (chromatin assembly factor 1 subunit A)
- DRC9 (dynein regulatory complex subunit 9)
- MX1 (MX dynamin like GTPase 1)
- HS6ST2 (heparan sulfate 6-O-sulfotransferase 2)
- NCF2 (neutrophil cytosolic factor 2)
- CKAP2 (cytoskeleton associated protein 2)
- EPSTI1 (epithelial stromal interaction 1)
- E2F7 (E2F transcription factor 7)
- PLA2G7 (phospholipase A2 group VII)
- LCE3B (late cornified envelope 3B)
- GBP1 (guanylate binding protein 1)
- RAB3IP (RAB3A interacting protein)
- SFTA2 (surfactant associated 2)
- GBP5 (guanylate binding protein 5)
- GABRQ (gamma-aminobutyric acid type A receptor subunit theta)
- IFI44 (interferon induced protein 44)
- KNSTRN (kinetochore localized astrin (SPAG5) binding protein)
- CYP4F22 (cytochrome P450 family 4 subfamily F member 22)
- VRK1 (VRK serine/threonine kinase 1)
- PCSK9 (proprotein convertase subtilisin/kexin type 9)
- E2F1 (E2F transcription factor 1)
- BCL2L12 (BCL2 like 12)
- H1-2 (H1.2 linker histone, cluster member)
- OASL (2'-5'-oligoadenylate synthetase like)
- CLDN1 (claudin 1)
- HAUS8 (HAUS augmin like complex subunit 8)
- DEPDC1 (DEP domain containing 1)
- H2BC5 (H2B clustered histone 5)
- PCOLCE2 (procollagen C-endopeptidase enhancer 2)
- EPPK1 (epiplakin 1)
- GBP2 (guanylate binding protein 2)
- NUF2 (NUF2 component of NDC80 kinetochore complex)
- CHEK1 (checkpoint kinase 1)
- CNTLN (centlein)
- SORBS2 (sorbin and SH3 domain containing 2)
- CENPK (centromere protein K)
- CXCL11 (C-X-C motif chemokine ligand 11)
- ATOH8 (atonal bHLH transcription factor 8)
- PKMYT1 (protein kinase, membrane associated tyrosine/threonine 1)
- TRIM59 (tripartite motif containing 59)
- LCE3E (late cornified envelope 3E)
- UHRF1 (ubiquitin like with PHD and ring finger domains 1)
- RSAD2 (radical S-adenosyl methionine domain containing 2)
- ELF4 (E74 like ETS transcription factor 4)
- PIMREG (PICALM interacting mitotic regulator)

Gene set: PMC10175786-Table4.XLSX-Sheet 1-GSE7410 AND GSE63514 NOT GSE9750 NOT Ferrotosis Genes NR4A2
Study: PMC10175786, GSE7410, GSE63514, GSE9750
